microRNA set: IFNAR2
Species: Homo sapiens
Database: miEAA, miRTarBase mature

microRNAs (106):
- hsa-miR-30e-5p
- hsa-miR-519d-3p
- hsa-miR-122b-5p
- hsa-miR-6808-5p
- hsa-miR-4722-5p
- hsa-miR-124-3p
- hsa-miR-302b-3p
- hsa-miR-6729-5p
- hsa-miR-504-3p
- hsa-miR-520e-3p
- hsa-miR-302e
- hsa-miR-1273h-3p
- hsa-miR-519b-3p
- hsa-miR-940
- hsa-miR-6888-3p
- hsa-miR-629-3p
- hsa-miR-1207-5p
- hsa-miR-302d-3p
- hsa-miR-3678-3p
- hsa-miR-373-3p
- hsa-miR-520a-3p
- hsa-miR-3166
- hsa-miR-636
- hsa-miR-519c-3p
- hsa-miR-5589-3p
- hsa-miR-4649-5p
- hsa-miR-1258
- hsa-miR-2392
- hsa-miR-513a-5p
- hsa-miR-18b-5p
- hsa-miR-4280
- hsa-miR-218-5p
- hsa-miR-6129
- hsa-miR-4739
- hsa-miR-30c-5p
- hsa-miR-7111-3p
- hsa-miR-520b-3p
- hsa-miR-4763-3p
- hsa-miR-665
- hsa-miR-651-3p
- hsa-miR-4453
- hsa-miR-4522
- hsa-miR-6510-3p
- hsa-miR-6769b-3p
- hsa-miR-1228-5p
- hsa-miR-635
- hsa-miR-30d-5p
- hsa-miR-4510
- hsa-miR-7150
- hsa-miR-4538
- hsa-miR-302c-3p
- hsa-miR-520d-3p
- hsa-miR-516a-3p
- hsa-miR-342-3p
- hsa-miR-20b-5p
- hsa-miR-8485
- hsa-miR-30a-5p
- hsa-miR-484
- hsa-miR-651-5p
- hsa-miR-6127
- hsa-miR-6720-3p
- hsa-miR-106b-5p
- hsa-miR-1265
- hsa-miR-516b-3p
- hsa-miR-1321
- hsa-miR-506-3p
- hsa-miR-3120-5p
- hsa-miR-34b-3p
- hsa-miR-4735-3p
- hsa-miR-302a-3p
- hsa-miR-3664-5p
- hsa-miR-7977
- hsa-miR-381-5p
- hsa-miR-4736
- hsa-miR-7162-5p
- hsa-miR-5690
- hsa-miR-3910
- hsa-miR-520c-3p
- hsa-miR-6774-5p
- hsa-miR-4756-5p
- hsa-miR-142-3p
- hsa-miR-4254
- hsa-miR-6130
- hsa-miR-18a-5p
- hsa-miR-4723-3p
- hsa-miR-655-5p
- hsa-miR-122-5p
- hsa-miR-519a-3p
- hsa-miR-4649-3p
- hsa-miR-372-3p
- hsa-miR-2467-3p
- hsa-miR-93-5p
- hsa-miR-4737
- hsa-miR-6730-5p
- hsa-miR-1827
- hsa-miR-603
- hsa-miR-3183
- hsa-miR-4279
- hsa-miR-4771
- hsa-miR-30b-5p
- hsa-miR-6893-5p
- hsa-miR-2115-5p
- hsa-miR-20a-5p
- hsa-miR-6133
- hsa-miR-17-5p
- hsa-miR-3714
